# Atp-dependent protein folding chaperones (PFC)

Organism: Drosophila melanogaster
Source: FlyBase gene groups

Heat shock protein 70 chaperones (HSP70) (13):
Hsc70-5, Hsc70-3, Hsp70Ab, Hsp70Aa, Hsp70Bc, Hsp68, Hsc70-1, Hsp70Bb, CG7182, Hsc70-4, Hsp70Bbb, Hsp70Ba, Hsc70-2

Heat shock protein 90 chaperones (HSP90) (3):
Trap1, Hsp83, Gp93

Heat shock protein 60 chaperonins (HSP60) (12):
CCT1 CCT2 CCT3 CCT4 CCT5 CCT6 CCT7 CCT8 Hsp60A Hsp60B Hsp60C Hsp60D

Heat shock protein 100 chaperones (HSP100) (1):
- ClpX (Caseinolytic protease chaperone subunit)

Atypical heat shock protein 70 chaperones (HSP70-A) (2):
- Hsp110 (Heat shock protein 110)
- Grp170 (Grp170 co-chaperone)

Identifier: FBgg0001743
Parent terms: subgroup of Atpases (ATPASE)
Child terms with annotated genes: Heat shock protein 70 chaperones (HSP70) (13); Heat shock protein 90 chaperones (HSP90) (3); Heat shock protein 60 chaperonins (HSP60) (12); Heat shock protein 100 chaperones (HSP100) (1); Atypical heat shock protein 70 chaperones (HSP70-A) (2)
